microRNA set: nuclear periphery (GO:0034399)
Species: Homo sapiens
Database: miEAA, GO Annotations indirect mature

microRNAs (345):
hsa-miR-298, hsa-miR-597-3p, hsa-miR-6738-5p, hsa-miR-455-3p, hsa-miR-624-3p, hsa-miR-330-3p, hsa-miR-100-3p, hsa-miR-548ab, hsa-miR-1914-3p, hsa-miR-6781-3p, hsa-miR-548am-5p, hsa-miR-221-3p, hsa-miR-6506-5p, hsa-miR-6514-3p, hsa-miR-668-3p, hsa-miR-5692b, hsa-miR-6855-5p, hsa-miR-548as-5p, hsa-miR-3926, hsa-miR-1226-3p, hsa-miR-6827-3p, hsa-miR-3156-3p, hsa-miR-769-5p, hsa-miR-122b-3p, hsa-miR-329-3p,
hsa-miR-1205, hsa-miR-6894-3p, hsa-miR-4649-3p, hsa-miR-4529-5p, hsa-miR-7703, hsa-miR-215-3p, hsa-miR-1-3p, hsa-miR-4638-5p, hsa-miR-6500-3p, hsa-miR-559, hsa-miR-518a-5p, hsa-miR-4695-5p, hsa-miR-578, hsa-miR-514a-5p, hsa-miR-7160-5p, hsa-miR-216a-3p, hsa-miR-5680, hsa-miR-513c-5p, hsa-miR-369-3p, hsa-miR-619-5p, hsa-miR-3677-5p, hsa-miR-125a-3p, hsa-miR-5009-5p, hsa-miR-6872-3p, hsa-miR-218-5p,
hsa-miR-766-5p, hsa-miR-635, hsa-miR-224-5p, hsa-miR-1260a, hsa-miR-6886-3p, hsa-miR-6818-3p, hsa-miR-4779, hsa-miR-4715-3p, hsa-miR-124-3p, hsa-miR-3149, hsa-miR-3689b-3p, hsa-miR-18b-3p, hsa-miR-34b-3p, hsa-miR-23a-5p, hsa-miR-6827-5p, hsa-miR-6086, hsa-miR-17-3p, hsa-miR-659-3p, hsa-miR-125b-5p, hsa-miR-548d-5p, hsa-miR-6805-3p, hsa-miR-6503-5p, hsa-miR-3689d, hsa-miR-3672, hsa-miR-548bb-5p,
hsa-miR-6774-5p, hsa-miR-8055, hsa-miR-6890-3p, hsa-miR-548b-5p, hsa-miR-17-5p, hsa-miR-129-5p, hsa-miR-6864-3p, hsa-miR-519d-3p, hsa-miR-3929, hsa-miR-652-3p, hsa-miR-6511b-5p, hsa-miR-4496, hsa-miR-663b, hsa-miR-5196-5p, hsa-miR-3681-3p, hsa-miR-4786-5p, hsa-miR-1180-3p, hsa-miR-20a-5p, hsa-miR-6090, hsa-miR-6849-3p, hsa-miR-4795-5p, hsa-miR-375-3p, hsa-miR-34c-5p, hsa-miR-548ad-5p, hsa-miR-6511a-5p,
hsa-miR-3148, hsa-miR-887-5p, hsa-miR-938, hsa-miR-214-3p, hsa-miR-3940-5p, hsa-miR-4438, hsa-miR-548c-3p, hsa-miR-4793-3p, hsa-miR-218-1-3p, hsa-miR-4266, hsa-miR-4257, hsa-miR-6851-5p, hsa-miR-6812-3p, hsa-miR-548q, hsa-miR-4527, hsa-miR-548j-5p, hsa-miR-92a-3p, hsa-miR-4728-5p, hsa-miR-4307, hsa-miR-4763-5p, hsa-miR-744-5p, hsa-miR-4726-3p, hsa-miR-3157-3p, hsa-miR-362-3p, hsa-miR-619-3p,
hsa-miR-5696, hsa-miR-6788-5p, hsa-miR-5007-5p, hsa-miR-7155-5p, hsa-miR-2467-3p, hsa-miR-1283, hsa-miR-3614-5p, hsa-miR-4769-3p, hsa-miR-7151-3p, hsa-miR-128-3p, hsa-miR-3650, hsa-miR-21-3p, hsa-miR-548y, hsa-miR-4533, hsa-miR-3158-5p, hsa-miR-603, hsa-miR-3663-3p, hsa-miR-4775, hsa-miR-193b-3p, hsa-miR-5591-3p, hsa-miR-152-5p, hsa-miR-548ap-5p, hsa-miR-340-3p, hsa-miR-548au-5p, hsa-miR-6747-5p,
hsa-miR-4696, hsa-miR-593-3p, hsa-miR-450a-1-3p, hsa-miR-548ae-5p, hsa-miR-30c-1-3p, hsa-miR-4478, hsa-miR-4722-3p, hsa-miR-26a-5p, hsa-miR-612, hsa-miR-1910-3p, hsa-miR-30b-3p, hsa-miR-149-5p, hsa-miR-6499-3p, hsa-miR-3177-5p, hsa-miR-4507, hsa-miR-377-5p, hsa-miR-5692c, hsa-miR-548i, hsa-miR-605-3p, hsa-miR-615-3p, hsa-miR-339-5p, hsa-miR-330-5p, hsa-miR-651-5p, hsa-miR-3680-5p, hsa-let-7c-3p,
hsa-miR-370-5p, hsa-miR-766-3p, hsa-miR-4486, hsa-miR-874-5p, hsa-miR-30a-5p, hsa-miR-193b-5p, hsa-miR-1279, hsa-miR-204-3p, hsa-miR-30c-2-3p, hsa-miR-6779-3p, hsa-miR-7977, hsa-miR-3187-5p, hsa-miR-548o-5p, hsa-miR-3689a-3p, hsa-miR-27b-3p, hsa-miR-3922-5p, hsa-miR-548h-5p, hsa-miR-590-3p, hsa-miR-3192-5p, hsa-miR-6081, hsa-miR-4485-5p, hsa-miR-552-3p, hsa-miR-3202, hsa-miR-29a-5p, hsa-miR-4760-3p,
hsa-miR-4455, hsa-miR-216b-5p, hsa-miR-6895-3p, hsa-miR-505-3p, hsa-miR-4314, hsa-miR-188-3p, hsa-miR-7106-5p, hsa-miR-6773-3p, hsa-miR-4793-5p, hsa-miR-5591-5p, hsa-miR-20b-5p, hsa-miR-196b-5p, hsa-miR-6741-5p, hsa-miR-1273h-5p, hsa-miR-8485, hsa-miR-4747-5p, hsa-miR-520g-3p, hsa-miR-374b-5p, hsa-miR-93-5p, hsa-miR-6732-3p, hsa-miR-874-3p, hsa-miR-6785-5p, hsa-miR-5006-5p, hsa-miR-3941, hsa-miR-6750-3p,
hsa-miR-30a-3p, hsa-miR-5699-5p, hsa-miR-7851-3p, hsa-miR-548ak, hsa-miR-6779-5p, hsa-miR-644a, hsa-miR-149-3p, hsa-miR-153-5p, hsa-miR-6807-5p, hsa-miR-4328, hsa-miR-4300, hsa-miR-6839-3p, hsa-miR-4474-5p, hsa-miR-8081, hsa-miR-4274, hsa-miR-3651, hsa-miR-342-3p, hsa-miR-665, hsa-miR-374a-5p, hsa-miR-527, hsa-miR-548ar-5p, hsa-miR-7108-5p, hsa-miR-6741-3p, hsa-miR-10b-5p, hsa-miR-5691,
hsa-miR-6516-5p, hsa-miR-326, hsa-miR-1227-3p, hsa-miR-4717-3p, hsa-miR-16-5p, hsa-miR-6077, hsa-miR-6811-5p, hsa-miR-6817-5p, hsa-miR-548s, hsa-miR-3689c, hsa-miR-323a-3p, hsa-miR-4421, hsa-miR-8063, hsa-miR-514b-5p, hsa-miR-4687-5p, hsa-miR-6883-5p, hsa-miR-4796-3p, hsa-miR-1304-3p, hsa-miR-182-3p, hsa-miR-6513-5p, hsa-miR-664a-3p, hsa-miR-1184, hsa-miR-30e-3p, hsa-miR-579-3p, hsa-miR-34a-5p,
hsa-miR-5189-5p, hsa-miR-6782-5p, hsa-miR-23a-3p, hsa-miR-106b-5p, hsa-miR-3190-5p, hsa-miR-383-3p, hsa-miR-10a-5p, hsa-miR-1298-5p, hsa-miR-6888-5p, hsa-miR-30d-3p, hsa-miR-3913-5p, hsa-miR-6721-5p, hsa-miR-548ay-5p, hsa-miR-98-5p, hsa-miR-490-3p, hsa-miR-4646-5p, hsa-miR-3170, hsa-miR-27a-3p, hsa-miR-23b-5p, hsa-miR-1827, hsa-miR-378g, hsa-miR-6844, hsa-miR-129-1-3p, hsa-miR-6727-3p, hsa-miR-944,
hsa-miR-205-3p, hsa-miR-4772-3p, hsa-miR-6771-3p, hsa-miR-106b-3p, hsa-miR-6880-5p, hsa-miR-1915-5p, hsa-miR-129-2-3p, hsa-miR-1260b, hsa-miR-485-5p, hsa-miR-548a-5p, hsa-miR-4684-5p, hsa-miR-6860, hsa-miR-4755-3p, hsa-miR-3714, hsa-miR-6780a-5p, hsa-miR-1285-3p, hsa-miR-26b-5p, hsa-miR-3187-3p, hsa-miR-769-3p, hsa-miR-7847-3p, hsa-miR-548w, hsa-miR-6726-5p, hsa-miR-664b-3p, hsa-miR-5194, hsa-miR-920,
hsa-miR-548aq-5p, hsa-miR-6799-5p, hsa-miR-4312, hsa-miR-3122, hsa-miR-33a-3p, hsa-miR-18a-3p, hsa-miR-3934-5p, hsa-miR-5699-3p, hsa-miR-1301-3p, hsa-miR-6884-5p, hsa-miR-4524b-3p, hsa-miR-548c-5p, hsa-miR-2682-3p, hsa-miR-2276-3p, hsa-miR-6889-3p, hsa-miR-4324, hsa-miR-520h, hsa-miR-378a-5p, hsa-let-7b-5p, hsa-miR-4252
